pheromone production: absent
Saccharomyces cerevisiae S288C, Saccharomyces Genome Database phenotype annotations

The production of mating pheromones.

Genes whose perturbation gives this phenotype (1):
- MFA1 (mating pheromone a): reduction of function, classical genetics PMID:16963638
